Organism: Danio rerio
Source: Alliance of Genome Resources disease annotations
Evidence codes: IEA electronic annotation

Associated genes (9):
- atm (ATM serine/threonine kinase): implicated via orthology, IEA based on ATM (Hsa)
- chek2 (checkpoint kinase 2): implicated via orthology, IEA based on CHEK2 (Hsa)
- ctcf (CCCTC-binding factor (zinc finger protein)): implicated via orthology, IEA based on CTCF (Hsa)
- fanci (FA complementation group I): implicated via orthology, IEA based on FANCI (Hsa)
- mast1a (microtubule associated serine/threonine kinase 1a): implicated via orthology, IEA based on MAST1 (Hsa)
- mast1b (microtubule associated serine/threonine kinase 1b): implicated via orthology, IEA based on MAST1 (Hsa)
- palb2 (partner and localizer of BRCA2): implicated via orthology, IEA based on PALB2 (Hsa)
- polh (polymerase (DNA directed), eta): implicated via orthology, IEA based on POLH (Hsa)
- rtel1 (regulator of telomere elongation helicase 1): implicated via orthology, IEA based on RTEL1 (Hsa)

Further genes annotated to more specific terms (1):
fgfr2

Disease: female breast cancer
A breast cancer that develops from breast tissue in females.
Identifier: DOID:0050671
Parent terms: is a breast cancer
Child terms with annotated genes: female breast carcinoma (1)
